Organism: Homo sapiens
Source: Enrichr library Rummagene transcription factors
Set type: gene sets mined from supplementary tables of open-access papers
Resource: https://rummagene.com/

Genes (42):
- A2M (alpha-2-macroglobulin)
- ADGRG6 (adhesion G protein-coupled receptor G6)
- ATP6V0A1 (ATPase H+ transporting V0 subunit a1)
- B2M (beta-2-microglobulin)
- CDCA2 (cell division cycle associated 2)
- CDCA7 (cell division cycle associated 7)
- CIRBP (cold inducible RNA binding protein)
- DCX (doublecortin)
- DNAJC22 (DnaJ heat shock protein family (Hsp40) member C22)
- DUSP11 (dual specificity phosphatase 11)
- EXOSC6 (exosome component 6)
- GOSR1 (golgi SNAP receptor complex member 1)
- HMMR (hyaluronan mediated motility receptor)
- HNRNPA1 (heterogeneous nuclear ribonucleoprotein A1)
- HNRNPA1L2 (heterogeneous nuclear ribonucleoprotein A1 like 2)
- HNRNPA1L3 (heterogeneous nuclear ribonucleoprotein A1 like 3)
- KIF18A (kinesin family member 18A)
- KIFC1 (kinesin family member C1)
- LMX1B (LIM homeobox transcription factor 1 beta)
- LYPLA1 (lysophospholipase 1)
- MAZ (MYC associated zinc finger protein)
- MRPS18C (mitochondrial ribosomal protein S18C)
- NOL4L (nucleolar protein 4 like)
- NUDT10 (nudix hydrolase 10)
- NUDT11 (nudix hydrolase 11)
- PBX4 (PBX homeobox 4)
- PRELP (proline and arginine rich end leucine rich repeat protein)
- PSMA1 (proteasome 20S subunit alpha 1)
- RUNX3 (RUNX family transcription factor 3)
- SDC3 (syndecan 3)
- SF1 (splicing factor 1)
- SLC26A4 (solute carrier family 26 member 4)
- SMYD2 (SET and MYND domain containing 2)
- TBC1D12 (TBC1 domain family member 12)
- TLE5 (TLE family member 5, transcriptional modulator)
- TMPRSS9 (transmembrane serine protease 9)
- TRIM56 (tripartite motif containing 56)
- TTK (TTK protein kinase)
- TUT4 (terminal uridylyl transferase 4)
- ZBTB45 (zinc finger and BTB domain containing 45)
- ZFPM1 (zinc finger protein, FOG family member 1)
- ZNF777 (zinc finger protein 777)

Gene set: PMC8752721-42003 2021 2991 MOESM4 ESM.xlsx-Fig3 ZFPM1-gene ZFPM1
Study: PMC8752721
